Immunodeficiency 67
Rattus norvegicus, Rat Genome Database disease ontology annotations

An autosomal recessive primary immunodeficiency characterized by recurrent severe systemic and invasive bacterial infections beginning in infancy or early childhood. (OMIM)

Identifier: DOID:9003909
Synonyms: IMD67; Invasive Pneumococcal Disease, Recurrent Isolated, 1; IPD1; IRAK4D; IRAK4-RELATED DISORDER
Parent terms: is a bacterial infectious disease; is a primary immunodeficiency disease
Evidence codes: ISO sequence orthology

Genes annotated directly (4):
- Irak1 (interleukin-1 receptor-associated kinase 1): ISO PMID:26075815
- Irak4 (interleukin-1 receptor-associated kinase 4): ISO from CTD; ISO from OMIM; ISO from ClinVar PMID:12637671; 1 more
- Myd88 (MYD88, innate immune signal transduction adaptor): ISO PMID:26075815
- Tirap (TIR domain containing adaptor protein): ISO from ClinVar PMID:25741868

Shown not to apply (1):
- Irak4 : no association, ISO PMID:25886387
